Organism: Homo sapiens
Source: ChEA3 tissue library, muscle
Content: genes co-expressed with the factor in samples of this tissue

Co-expressed genes (300):
TOPORS, KIAA1586, ZUP1, ETAA1, XRN2, DDX50, SMARCAD1, TRUB1, PRPF40A, ZBTB41, PIBF1, ZMYM1, MIS18BP1, LCA5, POLR1F, BBS10, ASB7, CMTR2, POC5, GDI2, POT1, ZNF260, COMMD2, PPIL4, TBK1,
EIF2S1, TGS1, CEP290, ZFR, ZNF354A, NUDCD1, TMCO1, ARL13B, CPSF3, CWC22, KIF2A, SMARCA5, MSANTD4, TIPRL, PLRG1, CSNK1G3, SET, SRBD1, PDCL, PMS1, PHF14, NIFK, GPATCH11, MANEA, TAX1BP1,
SNX6, PRELID3B, DCAF17, ATF2, TAF1B, ZNF112, ARL6, RFC1, ANKRD49, SMAD5, BBX, ZSCAN12, SDAD1, CEP162, WDHD1, MOB1A, TPR, PALB2, AP1AR, NFXL1, DNAJB14, STAM2, LEO1, METTL4, SHOC2,
RAD54B, CFAP97, GTF2H1, POLD3, NUP54, ARFIP1, CDC23, SOCS4, SLC71A1, PPP4R2, ZNF627, RAD18, EIF3M, CCDC112, WDR48, GTF2E1, SPART, LRRCC1, SMC6, ZNF286A, DCAF13, TENT4B, RBBP9, TAF1A, SRP54,
TRIM59, ATG4C, ZNF182, BCLAF1, SLF1, ACTR8, RARS1, CPAP, VPS4B, NOL8, ZNF222, IQCB1, PDCD10, BBS7, TAF2, RO60, GTF2B, ZNF625, IFT74, EXOC5, SP3, CTC-359D24.3, BBS12, BAG5, YEATS4,
C3orf38, BTBD10, ZNF816, NANP, ABI1, ZNF613, ODR4, SNW1, CNOT8, ARFGAP3, NBN, THG1L, LZIC, ELMOD2, PAFAH1B2, PIGK, ZNF845, ZZZ3, R3HCC1L, ARMCX5, XRCC5, ASCC3, KIF20B, NOC3L, AZIN1,
GABPA, NRAS, TASOR, FIP1L1, VRK1, TMA16, AGPS, EXOC1, NUDT21, LDAH, TRIT1, CEP120, SENP1, ASTE1, PGBD1, RAP1GDS1, ACTL6A, SMC3, C5orf34, APPBP2, LRRC40, SUPT16H, CEP57, GTF2A1, SSB,
HSPA13, CCNT1, RMND1, RBBP8, UTP23, NSUN3, ABCE1, LARS1, MASTL, TARS1, SCFD1, RBMX2, RPL26, IMPACT, CAND1, ZKSCAN4, RIOK2, POLR2B, ZCCHC7, TGDS, TRMT5, SLC39A9, CENPQ, ZNF146, CCDC59,
SASS6, TMTC3, BRIX1, ORC5, ZNF155, ZNF35, MIER1, UTP25, CTDSPL2, CEP295, DNAJC3, SRPK2, PPIG, UFM1, ZNF699, RBM27, VMA21, COPB1, TMX1, TMEM183A, ZBTB1, AQR, THOC2, DIMT1, DHX29,
CDC40, DDX20, EXOSC9, CCDC88A, SRP72, OBI1, CAPRIN1, MIB1, SAR1A, SLC30A6, ACSL3, SHLD2, ARL6IP1, GSKIP, REST, WARS2, ZNF614, ZNF624, RPE, GOPC, CISD2, ZNF180, RIMOC1, SREK1IP1, ATG5,
MAK16, ATG3, ZFP69, METAP2, SUV39H2, SMU1, FANCB, RAB11A, TMEM184C, FAM76B, AGGF1, ARL1, MEX3C, C4orf46, ITCH, CHMP5, SIKE1, TASP1, PDGFC, POLR3C, TDP1, ZNF468, GMPS, TIGD2, ZNF607,
MAGOHB, ACBD3, TNPO1, BRCA2, ZNF670, BROX, COIL, ATF6, RECQL, KBTBD6, TOM1L1, PPWD1, EIF3E, TTC27, AP3B1, SMC2, NOL11, RP11-432B6.3, KYAT3, JRKL, DNAJC8, WDR75, TMOD3, G2E3, LZTFL1

Transcription factor: ZNF184 (zinc finger protein 184)
